negative regulation of hepatocyte growth factor receptor signaling pathway
Sus scrofa, Gene Ontology annotations

Any process that stops, prevents or reduces the frequency, rate or extent of hepatocyte growth factor receptor signaling pathway.

Identifier: GO:1902203
Synonyms: down regulation of hepatocyte growth factor receptor signaling pathway; down regulation of HGF receptor signaling pathway; down regulation of HGF receptor signalling pathway; down-regulation of hepatocyte growth factor receptor signaling pathway; down-regulation of HGF receptor signaling pathway; down-regulation of HGF receptor signalling pathway
Parent terms: is a negative regulation of signal transduction; is a regulation of hepatocyte growth factor receptor signaling pathway
Regulates: negatively regulates hepatocyte growth factor receptor signaling pathway
Aspect: biological process
Evidence codes: IEA electronic annotation

Genes annotated directly (1):
- ADAMTS12 (ADAM metallopeptidase with thrombospondin type 1 motif 12): involved in, IEA
